passage through meiosis defective early emb WBPhenotype:0000776
Caenorhabditis elegans, WormEnrichr library RNAi Phenotypes WormBase 2018

Set type: genes associated with a phenotype

Genes (64):
apc-1, apc-11, apc-17, apc-2, C02F5.12, ccd-5, cdc-25.1, cdc-26, cdk-1, csn-4, csn-6, emb-27, emb-30, erh-2, F59E12.17, fzy-1, gld-1, gld-2, imb-2, klp-15, klp-16, klp-18, lsm-5, mat-1, mei-1,
mei-2, mesp-1, pas-1, pas-2, pas-3, pas-4, pas-5, pas-6, pas-7, pbs-1, pbs-2, pbs-3, pbs-4, pbs-5, pbs-6, pbs-7, puf-12, rpn-1, rpn-11, rpn-2, rpn-3, rpn-5, rpn-6.1, rpn-7, rpn-8,
rpt-1, rpt-2, rpt-3, rpt-4, rpt-5, sam-4, sdha-1, uba-1, ubq-1, ubq-2, ulp-2, vbh-1, Y57A10A.24, Y57E12AL.6
